Gene list: Chronic Kidney Disease, Stage IV
Species: Homo sapiens
Database: Enrichr library PheWeb 2019
Set type: genes mapped to variants associated with a trait
Resource: http://pheweb.sph.umich.edu/

Genes (14):
- AL162389.1
- APC (APC regulator of Wnt signaling pathway)
- CA8 (carbonic anhydrase 8 (inactive))
- CDH9 (cadherin 9)
- DACH1 (dachshund family transcription factor 1)
- DNAJC5B (DnaJ heat shock protein family (Hsp40) member C5 beta)
- HLF (HLF transcription factor, PAR bZIP family member)
- KBTBD12 (kelch repeat and BTB domain containing 12)
- KIF26B (kinesin family member 26B)
- LINC01644 (long independently transcribed non-coding RNA 1644)
- PRDM10 (PR/SET domain 10)
- SEMA3A (semaphorin 3A)
- WSCD2 (WSC domain sialate O sulfotransferase 2)
- ZCWPW2 (zinc finger CW-type and PWWP domain containing 2)
